Organism: Canis lupus familiaris
Source: Gene Ontology annotations
Aspect: biological process
Evidence codes: IEA electronic annotation

Genes annotated directly (1):
- ABI3 (ABI family member 3): involved in, IEA

GO term: negative regulation of lamellipodium assembly
Any process that decreases the rate, frequency or extent of the formation of a lamellipodium, a thin sheetlike extension of the surface of a migrating cell.
Identifier: GO:0010593
Parent terms: is a regulation of lamellipodium assembly; is a negative regulation of plasma membrane bounded cell projection assembly; is a negative regulation of lamellipodium organization
Regulates: negatively regulates lamellipodium assembly
